Organism: Canis lupus familiaris
Source: Gene Ontology annotations
Aspect: biological process
Evidence codes: IBA biological aspect of ancestor; IEA electronic annotation; ISS sequence or structural similarity

Genes annotated directly (1):
- AQP1 (aquaporin 1): involved in, ISS; IBA; IEA

Further genes annotated to more specific terms (1):
AVPR2

GO term: renal water transport
The directed movement of water (H2O) by the renal system.
Identifier: GO:0003097
Parent terms: is a renal system process; is a water transport; part of renal water homeostasis
Child terms with annotated genes: renal water absorption (1)
